Organism: Homo sapiens
Source: ChEA3 tissue library, all tissues
Content: genes co-expressed with the factor in samples of this tissue

Co-expressed genes (300):
TRIM7, EFNB3, CYP2G1P, SPON1, SIPA1L2, DRD1, WNT7A, RP11-310H4.6, SLC2A3P2, SUB1P1, CBX3P9, ZNF532, AP000721.4, RPL21P54, AC115617.2, TJAP1, BNIP3P40, RP11-667M19.9, CAPSL, NPM1P32, OTOP3, PPP1R42, GEMIN6, WDR12, C10orf105,
CRHR2, RP5-877J2.1, KLF15, SYNDIG1, HES1, SLC35F4, HMGN1P38, CTD-2245F17.3, ZNF833P, A1BG, RIBC1, RP11-270C12.3, ATP10D, RP3-465N24.5, SAXO6, AC007238.1, CIMIP6, ARMC3, CIMAP3, SLCO3A1, ANKRD6, RGS6, KRABD4, SPACA7, LINC00674,
RP11-335G20.7, AC009948.7, DIPK2A, RP11-244F12.1, LIPG, AGAP14P, RP1-309K20.6, TTLL7, CDO1, PLCE1, ADGRF2P, C1orf141, CNTN3, PCGF2, FLRT1, CCDC177, ABR, PPP2R2B, NPM1P48, TMPRSS7, RP11-548K12.1, WDR87, SORCS1, SULF1, GAREM2,
KCNMB1, CCDC127, POLR2J4, SEC63, LINC02210, TNIK, CCDC167, HOXA1, ZC3H6, WDR20, CFC1B, FZD3, AC069542.1, SNRNP35, USP43, PLPPR1, UBE2L4, ZNF625-ZNF20, TBC1D4, CDKL5, SLC17A8, GLDCP1, SLC33A1, RALA, GASK1A,
RP11-646I6.3, IQANK1, ZNF594, NCALD, ADAM29, DZIP1, CMTM8, MLF1, ADAMTSL5, DPP6, AC009065.1, KLHL26, IFT20, LRP2BP, IL18BP, ZNF875, TTLL9, DAW1, CFAP53, MSS51, C6orf52, ARX, RELL1, SOX2, FCAR,
CLEC2B, SFXN2, SYNJ2BP-COX16, TBX19, AC105339.1, SPATA17, STARD6, RGS9, NDUFS1, RPS11P6, AC019097.7, SMIM31, RP11-624J6.2, HIC1, TCTN1, CCER2, KIN, CEP126, FGF5, RALGAPA1P1, DZANK1, POMGNT1, SLIT2, GRIK4, HCG22,
CREB5, RGMA, MTBP, RP11-399E6.2, FFAR1, CFAP69, PGRMC2, KLHDC8B, ACMSD, TMEM42, MORN5, PPM1K, FBXO6, SERTAD4, LIAS, TTC6, ZNF836, CCDC81, KCTD19, RP9P, ODAPH, C10orf53, RP11-9J18.1, TAB1, HDHD2,
FMO9P, AC110926.4, SAMD15, AC009474.2, ECD, CACNA1D, OR4A14P, GSDMA, KGD4, ZNF8, SHH, RPS12P18, NTN1, AC074019.2, SUMO1P3, TAF13, WDR93, DYNLT4, HCAR1, PLEKHA7, NIFK, CFAP68, RP11-464D20.2, DYDC2, RP6-159A1.2,
ANKRD45, ARMCX7P, SPCS2P4, ACSS1, PEX11A, ZC2HC1A, PLXNB3, EFCC1, YBX1P1, STRC, KCNH6, AMD1P4, LDLRAD3, STARD8, ZC2HC1C, GAL3ST1, PPP1R3G, ZNF774, CFAP46, RP11-390M11.1, SIGLEC8, ABI3, SOD1, DERL2, DNAI7,
MINAR2, CFAP36, MROH7-TTC4, CLLU1, RABL2A, AC004953.1, AC009967.3, UNC5CL, MXI1, ADGRV1, RP11-321A17.3, F5, SSBP3, FAM227A, DNAAF4, MRNIP, TMEM239, ZFAND4, ILDR2, NIFKP3, FAM162A, PRR27, CFHR1, ACBD7, RP11-846F4.6,
DNAAF11, FADS6, SNCAIP, TWSG1, PCDHA9, MB21D2, RDH5, TRIM61, GTF2IRD1P1, RP11-468E2.2, ZNF100, FER1L5, GOLGA6L10, PHF21A, IQCK, CABP4, NELFA, RPS29, CCL16, LYPD5, NANOS1, EEF1A1P38, GLDC, DTX4, ANGEL2,
RNF212, ARHGEF26, HMGN2P46, SETD6, SPPL3, PACRG, SCAND2P, FOXL2NB, RPL31P3, CCDC171, RASA4CP, CFAP57, EDNRB, AC024592.12, SPMIP8, COX6B2, STK10, KLF8, USP45, BTBD19, GNPTG, RP11-613H2.2, AIG1, TPSG1, DNAJB4

Transcription factor: L3MBTL4 (L3MBTL histone methyl-lysine binding protein 4)
